Organism: Homo sapiens
Source: DisGeNET, all sources
Class: Disease or Syndrome

Score below 0.1, mostly text-mined (11):
APOL1, ADAMTS13, ACE, NFIA, NFIB, NFIC, NFIX, SMTN, VWF, CADM1, ESCO1

Disease: Arterionephrosclerosis
UMLS: C3273254
